Ruegeria lacuscaerulensis ITI-1157: curated Gene Ontology annotations
Source: UniProt-GOA
Evidence codes: EXP inferred from experiment

dimethylpropiothetin dethiomethylase activity (molecular function, GO:0047869)
- dddQ (Dimethylsulfoniopropionate lyase DddQ): enables, EXP PMID:24395783
